Relations of Homo sapiens RB1 in MSigDB transcription factor motif sets, through Pathway Commons

RB1 controls expression of ACBD6; ACO2; ADAMTS2; AK2; ALDH6A1; ANKHD1; ANKHD1-EIF4EBP3; AP1S1; AP4M1; APH1A; ARHGAP11A; ARHGAP6; ARID4A; ASXL2; ATAD2; ATAD5; ATF5; ATRX; BRME1; BRMS1L; CAND1; CASP8AP2; CBX5; CCNT1; CDC20B.
RB1 controls expression of CDC25A; CDC6; CDCA7; CDK1; CDT1; CLSPN; CLTA; CNOT9; CORT; CTCF; CTDSP1; CTDSPL2; DCK; DCTPP1; DDB2; DMD; DNAJC11; DNAJC5G; DNAJC9; DNMT1; DPYSL2; DTL; E2F1 [PMID 22751436]; E2F3; E2F7.
RB1 controls expression of E2F8; EED; EFNA5; EHBP1; EIF1AX; EIF4A1; EMSY; EPHB1; EZH2; FANCC; FANCG; FBXO5; FHOD1; FIZ1; FKBP5; FMO4; GABRB3; GAPDH; GATA1; GEN1; GINS3; GLRA3; GMNN; GON7; GPRC5B.
RB1 controls expression of GRIA4; GSPT1; H2AC12; H2AZ1; H2AZ2; H2BC12; H3C1; H4C1; HCN3; HIRA; HMGA1; HMGN2; HMGXB4; HNRNPA1; HNRNPD; HNRNPR; HNRNPUL1; HOXC10; HS6ST3; ID3; IL4I1; ILF3; IMPDH2; ING3; IPO7.
RB1 controls expression of JADE1; JADE2; KANSL3; KBTBD6; KBTBD7; KCNA6; KCNS2; KIAA0825; KLF4; KMT5A; KPNB1; LHX5; LIG1; LUC7L3; MAPK6; MAPT; MAT2A; MAZ; MCM2; MCM3; MCM4; MCM6; MCM7 [PMID 20473330]; MCM8; MCMBP.
RB1 controls expression of MDGA1; MEIS2; MEPCE; MRPL40; MSH2; MSH5; MTF2; MXD3; MYC [PMID 2524830, 12757710]; MYH10; NABP2; NASP; NCL; NECTIN1; NELL2; NFATC2IP; NIPBL; NOLC1; NPR3; NR6A1; NRK; NRP2; NUFIP2; NUP62; OLFML3.
RB1 controls expression of ONECUT1; OTUD7B; PAMR1; PAN2; PAPOLG; PAQR4; PAX6; PCIF1; PCLAF; PCNA [PMID 34862716]; PCSK1; PCYT2; PEG3; PHC1; PHF13; PHF5A; PIM1; PKMYT1; PLAGL1; PNMA3; PODN; POLA1; POLA2; POLD1; POLD3.
RB1 controls expression of POLE2; POLE4; POLR1G; POLR2A; POU4F1; PPIG; PPM1D; PPP1CC; PPP1R8; PRKDC; PRP4K; PRPS1; PRRC2C; PTMA; RAB11B; RAD51; RANBP1; RASAL2; RAVER1; RBBP7; RBPJ; RET; RFC1; RHCE; RHD.
RB1 controls expression of RIBC1; RMI2; RPS20; RPS6KA5; RRM2; RTBDN; SASS6; SEZ6; SIK2; SLC25A14; SLC38A1; SLC6A4; SLC9A5; SLCO3A1; SMAD6; SMC1A; SMC3; SMC6; SNRPD1; SOAT1; SP3; SPTB; SPTSSB; SRSF1; SRSF2.
RB1 controls expression of SRSF7; STAG2; STK35; STMN1; STT3B; SUMO1; SUV39H1; SYNCRIP; SYNGR4; TAOK1; TAOK2; TBX6; TFAP4; THAP8; TIGAR; TLE3; TMEM108; TMEM143; TMEM187; TMPO; TOPBP1; TRA2B; TRIM39; TRMT13; TRMT2A.
RB1 controls expression of TRMT6; TYRO3; UBR7; UGGT1; UNG; USP37; VCAN; WBP2NL; WDR62; WEE1; YBX2; YTHDC1; ZBTB25; ZBTB4; ZCCHC8; ZCWPW1; ZIM2; ZMYM2; ZNF362; ZNF367; ZNF503; ZNF524; ZNF565; ZNF644; ZNF687.
RB1 controls expression of ZSWIM9.